GO term: vesicle-mediated transport to the plasma membrane
Species: Rattus norvegicus
Database: Gene Ontology annotations
Description: The directed movement of substances to the plasma membrane in transport vesicles that fuse with the plasma membrane by exocytosis.
Identifier: GO:0098876
Parent terms: is a vesicle-mediated transport; is a localization within membrane
Child terms with annotated genes: Golgi to plasma membrane transport (57); endocytic recycling (94); neurotransmitter receptor transport to plasma membrane (26)
Aspect: biological process
Evidence codes: IEA electronic annotation; ISO sequence orthology

Genes annotated directly (5):
- Capn10 (calpain 10): acts upstream of positive effect, ISO
- Vti1b (vesicle transport through interaction with t-SNAREs 1B): involved in, IEA; ISO
- Def6 (DEF6 guanine nucleotide exchange factor): involved in, IEA; ISO
- Sec16a (SEC16 homolog A, endoplasmic reticulum export factor): involved in, IEA
- Vamp4 (vesicle-associated membrane protein 4): involved in, IEA

Genes annotated directly: involved in, ISO (5):
Catspert Stx8 Vamp8 Stx7 Mia2

Further genes annotated to more specific terms (149):
- Acap2 (ArfGAP with coiled-coil, ankyrin repeat and PH domains 2)
- Amn (amnion associated transmembrane protein)
- Ank3 (ankyrin 3)
- Ankrd27 (ankyrin repeat domain 27)
- Ankrd50 (ankyrin repeat domain 50)
- Arf1 (ARF GTPase 1)
- Arf6 (ARF GTPase 6)
- Arfgef2 (ARF guanine nucleotide exchange factor 2)
- Arfrp1 (ARF related protein 1)
- Arl3 (ARF like GTPase 3)
- Arl4c (ARF like GTPase 4C)
- Atp6ap1 (ATPase H+ transporting accessory protein 1)
- Bbs1 (Bardet-Biedl syndrome 1)
- Bbs2 (Bardet-Biedl syndrome 2)
- Bltp1 (bridge-like lipid transfer protein family member 1)
- Blzf1 (basic leucine zipper nuclear factor 1)
- Camk2a (calcium/calmodulin-dependent protein kinase II alpha)
- Ccdc22 (CCC complex scaffolding subunit CCDC22)
- Ccdc93 (CCC complex scaffolding subunit CCDC93)
- Cep19 (centrosomal protein 19)
- Clstn1 (calsyntenin 1)
- Cmtm6 (CKLF-like MARVEL transmembrane domain containing 6)
- Commd1 (copper metabolism domain containing 1)
- Coro1a (coronin 1A)
- Cttn (cortactin)
- Dennd1a (DENN domain containing 1A)
- Dennd1b (DENN domain containing 1B)
- Dennd1c (DENN domain containing 1C)
- Dlg3 (discs large MAGUK scaffold protein 3)
- Dnajc13 (DnaJ heat shock protein family (Hsp40) member C13)
- Dnm2 (dynamin 2)
- Dync1li1 (dynein cytoplasmic 1 light intermediate chain 1)
- Ehbp1 (EH domain binding protein 1)
- Ehbp1l1 (EH domain binding protein 1-like 1)
- Ehd1 (EH-domain containing 1)
- Ehd2 (EH-domain containing 2)
- Ehd3 (EH-domain containing 3)
- Ehd4 (EH-domain containing 4)
- Eipr1 (EARP complex and GARP complex interacting protein 1)
- Entr1 (endosome associated trafficking regulator 1)
- Entr1l1 (endosome associated trafficking regulator 1 like 1)
- Entr1l2 (endosome associated trafficking regulator 1 like 2)
- Entr1l3 (endosome associated trafficking regulator 1 like 3)
- Epg5 (ectopic P-granules 5 autophagy tethering factor)
- Eps15 (epidermal growth factor receptor pathway substrate 15)
- Erbin (erbb2 interacting protein)
- Exoc2 (exocyst complex component 2)
- Exoc4 (exocyst complex component 4)
- Exoc6 (exocyst complex component 6)
- Exoc6b (exocyst complex component 6B)
- Exoc8 (exocyst complex component 8)
- Fcgr2b (Fc gamma receptor 2B)
- Gga1 (golgi associated, gamma adaptin ear containing, ARF binding protein 1)
- Gga2 (golgi associated, gamma adaptin ear containing, ARF binding protein 2)
- Gga3 (golgi associated, gamma adaptin ear containing, ARF binding protein 3)
- Golga4 (golgin A4)
- Golga7 (golgin A7)
- Golph3 (golgi phosphoprotein 3)
- Golph3l (golgi phosphoprotein 3-like)
- Grip1 (glutamate receptor interacting protein 1)
- Grip2 (glutamate receptor interacting protein 2)
- Hgs (hepatocyte growth factor-regulated tyrosine kinase substrate)
- Kif13a (kinesin family member 13A)
- Krt18 (keratin 18)
- Llgl1 (LLGL scribble cell polarity complex component 1)
- Lmtk2 (lemur tyrosine kinase 2)
- Lrrc1 (leucine rich repeat containing 1)
- Lrrc7 (leucine rich repeat containing 7)
- Macf1 (microtubule-actin crosslinking factor 1)
- Mapk10 (mitogen activated protein kinase 10)
- Micall1 (MICAL-like 1)
- Micall2 (MICAL-like 2)
- Mylk (myosin light chain kinase)
- Myo1d (myosin ID)
- Myo5b (myosin Vb)
- Nme4 (NME/NM23 nucleoside diphosphate kinase 4)
- Nsf (N-ethylmaleimide sensitive factor, vesicle fusing ATPase)
- Nsg1 (neuronal vesicle trafficking associated 1)
- Optn (optineurin)
- Phaf1 (phagophore assembly factor 1)
- Prepl (prolyl endopeptidase-like)
- Ptpn23 (protein tyrosine phosphatase, non-receptor type 23)
- Rab10 (RAB10, member RAS oncogene family)
- Rab11a (RAB11a, member RAS oncogene family)
- Rab11b (RAB11B, member RAS oncogene family)
- Rab11fip3 (RAB11 family interacting protein 3)
- Rab11fip4 (RAB11 family interacting protein 4)
- Rab12 (RAB12, member RAS oncogene family)
- Rab13 (RAB13, member RAS oncogene family)
- Rab14 (RAB14, member RAS oncogene family)
- Rab17 (RAB17, member RAS oncogene family)
- Rab26 (RAB26, member RAS oncogene family)
- Rab31 (RAB31, member RAS oncogene family)
- Rab34 (RAB34, member RAS oncogene family)
- Rab35 (RAB35, member RAS oncogene family)
- Rab7a (RAB7A, member RAS oncogene family)
- Rab8a (RAB8A, member RAS oncogene family)
- Rab8b (RAB8B, member RAS oncogene family)
- Rabep1 (rabaptin, RAB GTPase binding effector protein 1)
- Sacm1l (SAC1 like phosphatidylinositide phosphatase)
- Scarb2 (scavenger receptor class B, member 2)
- Scrib (scribble planar cell polarity protein)
- Sec13 (SEC13, nuclear pore and COPII component)
- Sec23a (SEC23 A, COPII component)
- Slc18a2 (solute carrier family 18 member A2)
- Slc1a1 (solute carrier family 1 member 1)
- Snap23 (synaptosome associated protein 23)
- Snap47 (synaptosome associated protein 47)
- Snf8 (SNF8 subunit of ESCRT-II)
- Snx17 (sorting nexin 17)
- Snx27 (sorting nexin 27)
- Snx3 (sorting nexin 3)
- Snx4 (sorting nexin 4)
- Snx7 (sorting nexin 7)
- Sorl1 (sortilin related receptor 1)
- Sort1 (sortilin 1)
- Sptbn1 (spectrin, beta, non-erythrocytic 1)
- Steap2 (STEAP2 metalloreductase)
- Stx11 (syntaxin 11)
- Stx12 (syntaxin 12)
- Stx16 (syntaxin 16)
- Stx3 (syntaxin 3)
- Stx4 (syntaxin 4)
- Stx6 (syntaxin 6)
- Stxbp5 (syntaxin binding protein 5)
- Stxbp5l (syntaxin binding protein 5L)
- Sys1 (Sys1 golgi trafficking protein)
- Tm9sf4 (transmembrane 9 superfamily member 4)
- Trarg1 (trafficking regulator of GLUT4 (SLC2A4) 1)
- Vamp2 (vesicle-associated membrane protein 2)
- Vamp3 (vesicle-associated membrane protein 3)
- Vamp5 (vesicle-associated membrane protein 5)
- Vamp7 (vesicle-associated membrane protein 7)
- Vps13b (vacuolar protein sorting 13 homolog B)
- Vps26a (VPS26 retromer complex component A)
- Vps26c (VPS26 endosomal protein sorting factor C)
- Vps29 (VPS29 retromer complex component)
- Vps35 (VPS35 retromer complex component)
- Vps35l (VPS35 endosomal protein sorting factor like)
- Vps39 (VPS39 subunit of HOPS complex)
- Vps50 (VPS50 subunit of EARP/GARPII complex)
- Vps51 (VPS51 subunit of GARP complex)
- Vps52 (VPS52 subunit of GARP complex)
- Vps53 (VPS53 subunit of GARP complex)
- Vps54 (VPS54 subunit of GARP complex)
- Vti1a (vesicle transport through interaction with t-SNAREs 1A)
- Washc1 (WASH complex subunit 1)
- Washc2c (WASH complex subunit 2C)
- Wipf3 (WAS/WASL interacting protein family, member 3)
